Organism: Saccharomyces cerevisiae S288C
Source: Saccharomyces Genome Database phenotype annotations

Genes whose perturbation gives this phenotype (3):
- ATG18 (phosphoinositide binding protein ATG18): null, classical genetics, elevated temperature (37°C) PMID:11536337
- MDH3 (malate dehydrogenase MDH3): null, classical genetics PMID:7628449
- PXP2 (Pxp2p): null, classical genetics PMID:27392156; overexpression, classical genetics, overexpression of GFP fusion construct with ADH1 promoter PMID:27392156

Phenotype: utilization of carbon source: decreased (oleate)
Parent terms: is a utilization of carbon source: decreased
